Set: RHPN1
Species: Homo sapiens
Database: Harmonizome dataset Pathway Commons Protein-Protein Interactions
Description: rhophilin, Rho GTPase binding protein 1.  (NCBI Entrez Gene Database, 114822)
Link: http://www.ncbi.nlm.nih.gov/gene/114822
Set type: interacting protein
Association: protein-protein associations from low-throughput or high-throughput protein-protein interaction data
Measurement: association by data aggregation

Genes (7):
- CALCOCO2 (calcium binding and coiled-coil domain 2)
- TRIM37 (tripartite motif containing 37)
- CNKSR1 (connector enhancer of kinase suppressor of Ras 1)
- NRF1 (nuclear respiratory factor 1)
- EFEMP2 (EGF-like fibulin extracellular matrix protein 2)
- KRT15 (keratin 15)
- RHOA (ras homolog family member A)
